# pyruvate transmembrane transporter activity

Organism: Bos taurus
Source: Gene Ontology annotations
Aspect: molecular function
Evidence codes: IBA biological aspect of ancestor; IEA electronic annotation

Enables the transfer of pyruvate, 2-oxopropanoate, from one side of a membrane to the other.

Genes annotated directly (4):
- MPC1 (mitochondrial pyruvate carrier 1): enables, IBA
- MPC1L (mitochondrial pyruvate carrier 1 like): enables, IBA
- MPC2 (mitochondrial pyruvate carrier 2): enables, IBA; IEA
- SLC16A3 (solute carrier family 16 member 3): enables, IEA

Identifier: GO:0050833
Parent terms: is a monocarboxylic acid transmembrane transporter activity
